HULC complex
Gallus gallus, Gene Ontology annotations

A ubiquitin ligase complex that contains two RING finger proteins, which have ubiquitin ligase activity, in addition to a protein with ubiquitin-conjugating enzyme activity; catalyzes the ubiquitination of histone H2B at lysine 119 (or the equivalent residue). In Schizosaccharomyces the subunits are Rhp6, Shf1, Brl2/Rfp1 and Brl1/Rfp2.

Identifier: GO:0033503
Parent terms: is a ubiquitin ligase complex; is a ubiquitin conjugating enzyme complex; part of chromatin
Aspect: cellular component
Evidence codes: IBA biological aspect of ancestor; IEA electronic annotation; ISS sequence or structural similarity

Genes annotated directly (2):
- RNF20 (ring finger protein 20): part of, IBA; IEA; ISS
- UBE2B (ubiquitin conjugating enzyme E2 B): part of, IBA; IEA
